# corticosterone 18-monooxygenase activity

Organism: Sus scrofa
Source: Gene Ontology annotations
Aspect: molecular function
Evidence codes: IBA biological aspect of ancestor; IEA electronic annotation

Catalysis of the reaction: corticosterone + reduced adrenal ferredoxin + O2 = 18-hydroxycorticosterone + oxidized adrenal ferredoxin + H2O.

Genes annotated directly (1):
- CYP11B1: enables, IEA; IBA

Identifier: GO:0047783
Synonyms: corticosterone 18-hydroxylase activity
Parent terms: is a oxidoreductase activity, acting on paired donors, with incorporation or reduction of molecular oxygen, reduced iron-sulfur protein as one donor, and incorporation of one atom of oxygen
